Organism: Mus musculus
Source: singleCellBase
Tissue: Spleen

Markers, PMID 30413361 (10):
- Il2rg (interleukin 2 receptor, gamma chain)
- Ccrl2 (C-C motif chemokine receptor-like 2)
- Cd28 (CD28 antigen)
- Klrb1c (killer cell lectin-like receptor subfamily B member 1C)
- Spry2 (sprouty RTK signaling antagonist 2)
- Klre1 (killer cell lectin-like receptor family E member 1)
- Ilrk1
- Ncr1 (natural cytotoxicity triggering receptor 1)
- Prr7 (proline rich 7 (synaptic))
- Cd69 (CD69 antigen)

Markers, PMID 30862842 (1):
Ncr1

Markers, PMID 31471106 (1):
Klrb1c

Markers, PMID 31751331 (4):
Ncr1, Gzma, Ccl5, Gzmb

Markers, PMID 31754020 (2):
- Klrb1c (killer cell lectin-like receptor subfamily B member 1C)
- Nkg7 (natural killer cell group 7 sequence)

Markers, PMID 32094169 (1):
Nkg7

Markers, PMID 32125286 (1):
- Ncr1 (natural cytotoxicity triggering receptor 1)

Cell type: Natural killer (NK) cells, Spleen
Papers: High-Dimensional Single-Cell Analysis Identifies Organ-Specific Signatures and Conserved NK Cell Subsets in Humans and Mouse | Noninvasive ultrasound stimulation of the spleen to treat inflammatory arthritis | Oncolytic Viruses Engineered to Enforce Leptin Expression Reprogram Tumor-Infiltrating T Cell Metabolism and Promote Tumor Clearance | Single-cell transcriptomics of the naked mole-rat reveals unexpected features of mammalian immunity | Murine single-cell RNA-seq reveals cell-identity- and tissue-specific trajectories of aging
